Organism: Mus musculus
Source: Mouse Genome Informatics, Mammalian Phenotype annotations of single-gene genotypes

Genes whose perturbation gives this phenotype (22):
- Cbfb (core binding factor beta): Cbfb<tm2Itan>/Cbfb<tm2Itan> PMID:21178013
- Cd79b (CD79B antigen): Cd79b<m1Ghost>/Cd79b<m1Ghost> PMID:19727123
- Ctnnb1 (catenin beta 1): Ctnnb1<tm1(Nfkbia)Rsu>/Ctnnb1<+> PMID:11585809
- Cxcr5 (C-X-C motif chemokine receptor 5): Cxcr5<tm1Lipp>/Cxcr5<tm1Lipp> PMID:8978608
- Id2 (inhibitor of DNA binding 2): Id2<tm1Yyk>/Id2<tm1Yyk> PMID:10067894; Id2<tm1Yyk>/Id2<tm1Yyk> PMID:17452521
- Igh (immunoglobulin heavy chain complex): Igh<tm4Cog>/Igh<tm4Cog> PMID:15879114
- Ikzf1 (IKAROS family zinc finger 1): Ikzf1<tm1Kge>/Ikzf1<tm1Kge> PMID:7923373; Ikzf1<tm2Kge>/Ikzf1<tm2Kge> PMID:8986714; Ikzf1<tm2.1Smale>/Ikzf1<tm2.1Smale> PMID:24013668
- Il2rg (interleukin 2 receptor, gamma chain): Il2rg<tm1Cgn>/Il2rg<tm1Cgn> PMID:7831294; Il2rg<tm1Cgn>/Y PMID:7831294
- Il7 (interleukin 7): Il7<tm1Dnax>/Il7<tm1Dnax> PMID:7699333; Il7<hlb368>/Il7<hlb368> PMID:17179092
- Il7r (interleukin 7 receptor): Il7r<tm1Iku>/Il7r<tm1Iku> PMID:9488150
- Lta (lymphotoxin A): Lta<tm1Dch>/Lta<tm1Dch> PMID:12446781; Lta<tm1Jods>/Lta<tm1Jods> PMID:9565643; Lta<tm1Tab>/Lta<tm1Tab> PMID:7636227; 6 more
- Ltb (lymphotoxin B): Ltb<tm1Kpf>/Ltb<tm1Kpf> PMID:9256477; Ltb<tm1Flv>/Ltb<tm1Flv> PMID:9133428; Ltb/Tnf<tm1.1Dvk>/Ltb/Tnf<tm1.1Dvk> PMID:10586051; 2 more
- Ltbr (lymphotoxin B receptor): Ltbr<tm1Kpf>/Ltbr<tm1Kpf> PMID:9697836
- m1Nish: X/m1Nish PMID:23690476
- Map3k14 (mitogen-activated protein kinase kinase kinase 14): Map3k14<tm1Rds>/Map3k14<tm1Rds> PMID:11251123; Map3k14<aly>/Map3k14<aly> PMID:12810685; Map3k14<aly>/Map3k14<aly> PMID:10319865; 1 more
- Nfkb2 (nuclear factor of kappa light polypeptide gene enhancer in B cells 2, p49/p100): Nfkb2<Lym1>/Nfkb2<+> PMID:18025196; Nfkb2<Lym1>/Nfkb2<Lym1> PMID:18025196
- Prkdc (protein kinase, DNA activated, catalytic polypeptide): Prkdc<scid>/Prkdc<scid> PMID:6823332; Prkdc<tm1Gcl>/Prkdc<tm1Gcl> PMID:9990036
- Rag2 (recombination activating gene 2): Rag2<tm1Avla>/Rag2<tm1Avla> PMID:17476358
- Relb (Relb proto-oncogene, NFKB subunit): Relb<Tg(H2-K1/GH1)106Bri>/Relb<Tg(H2-K1/GH1)106Bri> PMID:12810685
- Rorc (RAR-related orphan receptor gamma): Rorc<tm2Litt>/Rorc<tm2Litt> PMID:14691482; Rorc<tm1Amj>/Rorc<tm1Amj> PMID:10963675; Rorc<tm1.1Zsun>/Rorc<tm1.1Zsun> PMID:28846085
- Sharpin (SHANK-associated RH domain interacting protein): Sharpin<cpdm>/Sharpin<cpdm> PMID:10201907; Sharpin<cpdm>/Sharpin<cpdm> PMID:17538631
- Tnf (tumor necrosis factor): Lta/Tnf<tm1Jods>/Lta/Tnf<tm1Jods> PMID:9368616; Tnf<tm1.2Sned>/Tnf<tm1.2Sned> PMID:15832287; Ltb/Tnf<tm1.1Dvk>/Ltb/Tnf<tm1.1Dvk> PMID:10586051; 2 more

Phenotype: absent Peyer's patches
lymphoid tissue missing from the mucosa of the small intestine
Identifier: MP:0002831
Synonyms: absence of Peyer's patches
Parent terms: is a abnormal Peyer's patch morphology
